Organism: Homo sapiens
Source: Enrichr library Virus-Host PPI P-HIPSTer 2020
Set type: human proteins that interact, or are predicted to interact, with a virus or viral protein
Resource: http://phipster.org/

Genes (51):
- TRIM66 (tripartite motif containing 66)
- CTNNB1 (catenin beta 1)
- CSNK2A1 (casein kinase 2 alpha 1)
- PFAS (phosphoribosylformylglycinamidine synthase)
- TRIB3 (tribbles pseudokinase 3)
- YWHAH (tyrosine 3-monooxygenase/tryptophan 5-monooxygenase activation protein eta)
- LILRB2 (leukocyte immunoglobulin like receptor B2)
- PCLO (piccolo presynaptic cytomatrix protein)
- TRIM28 (tripartite motif containing 28)
- HOXB2 (homeobox B2)
- SRPK2 (SRSF protein kinase 2)
- DIAPH1 (diaphanous related formin 1)
- CD8A (CD8 subunit alpha)
- BRD4 (bromodomain containing 4)
- EZR (ezrin)
- GSK3B (glycogen synthase kinase 3 beta)
- ARHGEF4 (Rho guanine nucleotide exchange factor 4)
- LRRK2 (leucine rich repeat kinase 2)
- ATM (ATM serine/threonine kinase)
- HSP90AA1 (heat shock protein 90 alpha family class A member 1)
- ANTXRL (ANTXR like)
- GRB2 (growth factor receptor bound protein 2)
- EVL (Enah/Vasp-like)
- STAT1 (signal transducer and activator of transcription 1)
- FMNL1 (formin like 1)
- VARS1 (valyl-tRNA synthetase 1)
- FASLG (Fas ligand)
- YWHAE (tyrosine 3-monooxygenase/tryptophan 5-monooxygenase activation protein epsilon)
- CDK2 (cyclin dependent kinase 2)
- SFN (stratifin)
- SRC (SRC proto-oncogene, non-receptor tyrosine kinase)
- WASF1 (WASP family member 1)
- PCNA (proliferating cell nuclear antigen)
- FN1 (fibronectin 1)
- YWHAQ (tyrosine 3-monooxygenase/tryptophan 5-monooxygenase activation protein theta)
- CBX5 (chromobox 5)
- HSP90AB1 (heat shock protein 90 alpha family class B member 1)
- YWHAZ (tyrosine 3-monooxygenase/tryptophan 5-monooxygenase activation protein zeta)
- EP300 (EP300 lysine acetyltransferase)
- BRCA1 (BRCA1 DNA repair associated)
- TP53 (tumor protein p53)
- BRDT (bromodomain testis associated)
- STAT3 (signal transducer and activator of transcription 3)
- YLPM1 (YLP motif containing 1)
- PSMD1 (proteasome 26S subunit, non-ATPase 1)
- YWHAB (tyrosine 3-monooxygenase/tryptophan 5-monooxygenase activation protein beta)
- LILRB1 (leukocyte immunoglobulin like receptor B1)
- ARRB2 (arrestin beta 2)
- YWHAG (tyrosine 3-monooxygenase/tryptophan 5-monooxygenase activation protein gamma)
- ESPN (espin)
- BAG3 (BAG cochaperone 3)

Set: Human papillomavirus 123 regulatory protein E2 (gene: E2)
